negative regulation of mast cell activation (GO:0033004)
Homo sapiens, miEAA, GO Annotations indirect mature

microRNAs (32):
hsa-miR-1207-5p, hsa-miR-130b-5p, hsa-miR-216a-5p, hsa-miR-216b-5p, hsa-miR-2682-3p, hsa-miR-3187-3p, hsa-miR-340-5p, hsa-miR-4435, hsa-miR-4637, hsa-miR-4691-5p, hsa-miR-4695-3p, hsa-miR-4701-5p, hsa-miR-4736, hsa-miR-4753-3p, hsa-miR-4763-3p, hsa-miR-501-5p, hsa-miR-548s, hsa-miR-588, hsa-miR-627-3p, hsa-miR-6505-5p, hsa-miR-6736-3p, hsa-miR-6749-3p, hsa-miR-6781-3p, hsa-miR-6787-3p, hsa-miR-6792-3p,
hsa-miR-6809-3p, hsa-miR-6817-3p, hsa-miR-6819-3p, hsa-miR-6877-3p, hsa-miR-7109-3p, hsa-miR-7150, hsa-miR-7844-5p
